EMX1 (empty spiracles homeobox 1)
Homo sapiens, ChEA3 tissue library, prostate

Content: genes co-expressed with the factor in samples of this tissue

Co-expressed genes (300):
AC105402.3, RP11-565J7.1, AC109829.1, RPL18AP7, ECEL1P2, MTCO1P17, AC006461.2, AC105402.2, MTATP6P26, AC016700.6, CHCHD2P5, GPR75-ASB3, RP11-365O16.5, RPL23AP36, PRLH, AC121251.1, RP11-565P22.6, NXPH2, AC007279.2, CPO, AC097523.1, AC108463.2, RP11-562I5.2, RP11-395P16.1, RP11-349N19.2,
RP11-690I21.1, AC073415.2, AC011742.3, MTND4P23, FAM228A, RDH8, AC140076.1, MTCO1P21, DUSP5P1, AC110299.5, SMARCE1P6, LCE5A, FUCA1P1, MTND3P2, HMGB1P27, DPPA2P2, AC094019.4, MTND5P35, MTATP6P16, MTATP6P17, AC092798.2, AC073410.1, RP11-426K3.1, PDCL3P6, RP11-1029M24.4,
BOLA2P2, RP11-287D1.3, ARPC3P2, CTD-2248H3.1, RP11-739N20.3, ATP5MC2P3, AC074117.13, SLC22A14, MTCO2P16, AGPS-DT, CHRND, AC090945.1, VSX1, COX6CP14, ASS1P2, MTND4P26, CTA-215D11.4, POLHP1, RP11-585F1.6, AC009336.19, MTND4P11, PHB1P11, RPSAP26, RP11-479F13.1, RP11-586E1.1,
RPL21P32, RP11-488L18.6, TMEM89, MTCO3P17, MTCO2P17, AC009303.3, MTND5P14, DUTP6, TPMTP2, ABCG8, RP5-1061H20.3, MTND5P28, PPP2R2DP1, BEST2, GS1-304P7.2, MTND5P18, RP11-46A10.8, RP13-1056D16.2, PGAM1P4, SEC13P1, RP5-1087E8.2, EEF1B2P7, NTSR2, AC008280.1, AC064836.3,
MTATP6P13, AKR7A2P1, RP11-488L18.3, VN1R20P, HDAC1P2, LYG2, MTCO3P43, RP11-173A6.2, RPL39P18, RPL34P6, XXCOS-LUCA11.5, KRT8P15, CCDC185, CIMIP2C, AC017028.1, AC067940.1, TGIF2P1, RP11-537E18.1, AC093142.2, FANCD2OS, MIX23P3, CKS1BP3, UCN, RP11-439E19.6, PRR13P1,
RP11-366M4.11, MTND3P17, RP4-800M22.2, SAP18P3, WDR64, AXDND1, MYL6BP1, AC005042.2, RP11-27M5.1, AC073069.2, AC007389.1, RP4-631H13.4, PLGLA, CYCSP4, NECAP1P2, RP11-512G4.1, MTND5P19, OR2T8, KCNK12, SPMIP3, RP11-466F5.4, CDKL4, RP11-175B9.2, SCN5A, ADGRF3,
RPL21P33, RP11-341N2.5, ECEL1, AC092664.1, SLC22A13, LAMTOR5P1, C1orf146, AC006994.1, NHLH1, PDC, AC110754.3, OR7E91P, MTND4LP14, AC114760.1, RP3-435K13.1, ECEL1P1, RP11-107G24.3, GLULP6, RP4-775D17.1, OR2M4, AC092162.2, AC108032.1, AC016717.1, MTCO1P54, RPL23AP92,
RPS29P6, LYZL4, RP11-548N1.1, GHC-210E9.2, RP11-88L20.1, RP11-136C24.1, OR2L3, AC007559.1, MTND3P5, RP11-393M18.5, SLAMF6P1, OSTCP2, AC104306.1, SNRPFP4, AC083855.5, MTND6P24, AC068135.1, DYNLT3P2, SULT6B1, AC018867.1, ATP6V0E1P2, RP11-466F5.3, AC074290.1, RP11-6C10.1, RP11-423F24.3,
GCKR, TMSB10P1, KB-1592A4.16, RP11-32P22.1, CFAP141, PCED1CP, CTD-2342N23.2, FTOP1, DPPA3P1, TPRX1, RP11-815I22.1, IL19, AC066692.3, PTGES3P2, RPL5P7, NDUFA3P3, AC098828.3, UBBP2, CTA-253N17.1, RPL23AP23, FDPSP1, CTD-2272D18.2, HSD3BP2, OR2L9P, GPR62,
CYCSP10, RP4-612B18.1, RP11-564A8.8, AC013399.3, SETP9, AK2P2, OR7E121P, UQCRBP2, KRT18P52, RP11-694I15.7, HOXD4, AC005539.2, RP11-134C1.1, AC093162.3, TEX13C, AC068042.1, TAF13P2, C2orf66, SETP8, PROKR1, RPL23AP60, ESPNL, RP5-926E3.1, KRT18P17, SPATA46,
AC069154.4, KLHDC8A, DAP3P1, AP000687.1, RP11-68I18.2, AC017078.1, OR2L1P, AC006011.4, AC010150.1, MTND5P30, AC008171.1, NRBF2P2, RP11-291L19.1, TMEM150B, RP11-311B14.1, NPM1P48, SULT1C2P2, AC012512.1, OR7E28P, HNRNPA1P47, OR2AK2, AC009477.7, LYG1, RFX8, RP11-724O16.1,
GMCL1P2, RP5-935K16.2, PP2D1, ADCY10, OR2T32P, FOXE3, CFAP65, ARSF, RP11-289A15.1, RP11-55K22.2, MAP3K19, RP11-92K2.2, UBE2FP1, RP11-203F10.6, RP11-26H16.4, ZSCAN4, TMEM81, RPL36AP13, PNPT1P1, CFAP206, MIA, RP4-800M22.4, LIMS4, C1orf53, PJVK
